INDOLE-2-CARBOXYLIC ACID
Homo sapiens, Probes & Drugs

Targets (6):
- DAO (D-amino acid oxidase): biochemical pActivity 6.13
- HPGD (15-hydroxyprostaglandin dehydrogenase): biochemical pActivity 4.55
- HSD17B10 (hydroxysteroid 17-beta dehydrogenase 10): biochemical pActivity 4.5
- KDM4E (lysine demethylase 4E): biochemical pActivity 4.55
- MAPT (microtubule associated protein tau): biochemical pActivity 5.95
- SRD5A2 (steroid 5 alpha-reductase 2): cellular pActivity 6.64
